postsynaptic endocytic zone
Homo sapiens, SynGO

GO term: GO:0098843

Annotated genes (6):
- PICK1 (protein interacting with PRKCA 1): PMID 28855251 (cultneuron, hires, confocal, overexpression)
- CLTA (clathrin light chain A): PMID 17880892 (cultneuron, confocal, overexpression)
- RNF216 (ring finger protein 216): PMID 24945773 (intacttissue, em, antibody)
- CALY (calcyon neuron specific vesicular protein): PMID 16595675 (intacttissue, cultneuron, nonneuron, em, confocal, ip, overexpression, antibody)
- SYNE1 (spectrin repeat containing nuclear envelope protein 1): PMID 15541315 (cultneuron, em, confocal, antibody)
- SH3GLB2 (SH3 domain containing GRB2 like, endophilin B2): PMID 26776730 (cultneuron, wffluo, overexpression, antibody)
